epithelium migration
Macaca mulatta, Gene Ontology annotations

The process in which the population of cells that make up an epithelium undergo directed movement.

Identifier: GO:0090132
Parent terms: is a tissue migration
Child terms with annotated genes: epithelial cell migration (17)
Aspect: biological process
Evidence codes: IEA electronic annotation

Genes annotated directly (1):
- GRHL2 (grainyhead like transcription factor 2): involved in, IEA

Further genes annotated to more specific terms (17):
- ANLN (anillin, actin binding protein)
- KANK1 (KN motif and ankyrin repeat domains 1)
- FAT2 (FAT atypical cadherin 2)
- KIT (KIT proto-oncogene, receptor tyrosine kinase)
- KANK2 (KN motif and ankyrin repeat domains 2)
- NANOS1 (nanos C2HC-type zinc finger 1)
- TESK1 (testis associated actin remodelling kinase 1)
- ARSB (arylsulfatase B)
- PKN1 (protein kinase N1)
- SMAD4 (SMAD family member 4)
- ROCK1 (Rho associated coiled-coil containing protein kinase 1)
- PKN3 (protein kinase N3)
- KRT16 (keratin 16)
- KRT2 (keratin 2)
- PKN2 (protein kinase N2)
- DAAM2 (dishevelled associated activator of morphogenesis 2)
- FERMT1 (FERM domain containing kindlin 1)
